Organism: Homo sapiens
Source: TFLink, small- and large-scale evidence (part 3 of 4)

Targets, continued:
MYCL, MYCN, MYD88, MYDGF, MYEOV, MYG1, MYH10, MYH14, MYH9, MYL11, MYL12A, MYL12B, MYL5, MYL6B, MYLIP, MYLK, MYNN, MYO15B, MYO18A, MYO19, MYO1B, MYO1C, MYO1D, MYO1E, MYO5C,
MYO7A, MYO9A, MYO9B, MYOM1, MYOM2, MYOM3, MYORG, MYPOP, MYRIP, MYSM1, MYZAP, MZF1, MZT1, MZT2A, MZT2B, N4BP1, N4BP2, N4BP2L1, N4BP2L2, N4BP3, NAA10, NAA15, NAA20, NAA30, NAA35,
NAA38, NAA40, NAA50, NAA60, NAA80, NAAA, NAALAD2, NAB1, NAB2, NABP1, NABP2, NACA, NACC1, NACC2, NADK, NADK2, NADSYN1, NAE1, NAGA, NAGK, NAGLU, NAGPA, NAIF1, NAMPT, NANOS1,
NANP, NANS, NAP1L1, NAP1L3, NAP1L4, NAPA, NAPB, NAPEPLD, NAPG, NARF, NARS1, NARS2, NASP, NAT1, NAT10, NAT14, NAT8, NAT9, NATD1, NAV2, NAXD, NAXE, NBAS, NBEA, NBEAL1,
NBEAL2, NBL1, NBN, NBPF1, NBPF11, NBPF12, NBPF14, NBPF19, NBPF26, NBPF9, NBR1, NCAM1, NCAM2, NCAN, NCAPD2, NCAPG, NCAPG2, NCAPH, NCAPH2, NCBP1, NCBP2, NCBP2AS2, NCBP3, NCDN, NCEH1,
NCK1, NCK2, NCKAP1, NCKAP1L, NCKAP5L, NCKIPSD, NCLN, NCMAP, NCOA1, NCOA2, NCOA3, NCOA4, NCOA5, NCOA6, NCOA7, NCOR1, NCOR2, NCR3LG1, NCSTN, NDC1, NDC80, NDE1, NDEL1, NDFIP1, NDFIP2,
NDN, NDOR1, NDRG1, NDRG2, NDST1, NDST2, NDST3, NDUFA10, NDUFA11, NDUFA12, NDUFA13, NDUFA2, NDUFA3, NDUFA5, NDUFA6, NDUFA7, NDUFA9, NDUFAB1, NDUFAF1, NDUFAF3, NDUFAF4, NDUFAF6, NDUFAF7, NDUFAF8, NDUFB1,
NDUFB10, NDUFB11, NDUFB2, NDUFB3, NDUFB5, NDUFB6, NDUFB7, NDUFB8, NDUFB9, NDUFC1, NDUFC2, NDUFC2-KCTD14, NDUFS1, NDUFS2, NDUFS3, NDUFS4, NDUFS5, NDUFS6, NDUFS7, NDUFS8, NDUFV1, NDUFV2, NDUFV3, NECAB3, NECAP1,
NECAP2, NECTIN1, NECTIN2, NECTIN3, NEDD1, NEDD4, NEDD4L, NEDD8, NEDD8-MDP1, NEGR1, NEIL1, NEIL2, NEIL3, NEK1, NEK10, NEK11, NEK2, NEK3, NEK4, NEK5, NEK7, NEK8, NEK9, NELFA, NELFB,
NELFCD, NELFE, NEMF, NEMP1, NEMP2, NEO1, NES, NET1, NETO2, NEU3, NEU4, NEURL2, NEURL3, NEURL4, NF1, NF2, NFAT5, NFATC2IP, NFATC3, NFATC4, NFE2L1, NFE2L2, NFE2L3, NFIA, NFIB,
NFIL3, NFKB1, NFKB2, NFKBIA, NFKBIB, NFKBID, NFKBIE, NFKBIL1, NFKBIZ, NFRKB, NFS1, NFU1, NFX1, NFXL1, NFYA, NFYB, NFYC, NGDN, NGEF, NGFR, NGLY1, NGRN, NHERF1, NHERF2, NHLRC1,
NHLRC3, NHP2, NHS, NHSL1, NHSL3, NIBAN2, NIBAN3, NICN1, NICOL1, NID1, NIF3L1, NIFK, NIN, NINJ1, NINJ2, NIP7, NIPA1, NIPA2, NIPAL1, NIPAL2, NIPAL3, NIPAL4, NIPBL, NIPSNAP1, NIPSNAP2,
NISCH, NIT1, NIT2, NKAIN1, NKAIN3, NKAIN4, NKAP, NKAPD1, NKAPL, NKD1, NKIRAS1, NKIRAS2, NKTR, NKX2-1, NKX3-1, NKX3-2, NLE1, NLGN2, NLK, NLN, NLRC5, NLRP1, NLRP14, NLRX1, NMB,
NMD3, NME1, NME2, NME4, NME6, NME7, NME9, NMNAT1, NMNAT3, NMRAL1, NMRK1, NMT1, NMT2, NMUR1, NNMT, NNT, NOA1, NOAZFP, NOB1, NOC2L, NOC3L, NOC4L, NOCT, NOD1, NOD2,
NOG, NOL10, NOL11, NOL12, NOL3, NOL4, NOL4L, NOL6, NOL7, NOL8, NOL9, NOLC1, NOM1, NOMO1, NOMO2, NOMO3, NONO, NOP10, NOP14, NOP16, NOP2, NOP53, NOP56, NOP58, NOP9,
NOPCHAP1, NOS1AP, NOS3, NOSIP, NOTCH2NLA, NOTUM, NOX5, NOXA1, NOXO1, NPAS1, NPAS2, NPAS3, NPAT, NPC1, NPC1L1, NPC2, NPDC1, NPEPL1, NPEPPS, NPFFR2, NPHP1, NPHP3, NPHP4, NPIPB2, NPL,
NPLOC4, NPM1, NPM2, NPM3, NPPB, NPPC, NPRL2, NPRL3, NPTN, NPTX2, NPW, NQO1, NQO2, NR0B2, NR1D1, NR1D2, NR1H2, NR1H3, NR2C1, NR2C2, NR2C2AP, NR2F1, NR2F2, NR2F6, NR3C1,
NR3C2, NR4A1, NR4A2, NR5A1, NR6A1, NRAS, NRBF2, NRBP1, NRDC, NRDE2, NREP, NRF1, NRG1, NRIP1, NRL, NRM, NRP1, NRSN2, NRXN1, NRXN2, NSA2, NSD2, NSD3, NSDHL, NSFL1C,
NSG2, NSL1, NSMAF, NSMCE1, NSMCE2, NSMCE3, NSMCE4A, NSMF, NSUN2, NSUN3, NSUN4, NSUN5, NSUN6, NT5C, NT5C3A, NT5C3B, NT5DC2, NT5DC4, NT5E, NT5M, NTAN1, NTAQ1, NTHL1, NTMT1, NTNG2,
NTPCR, NUAK2, NUB1, NUBP1, NUBP2, NUBPL, NUCB1, NUCB2, NUCKS1, NUCLEOLIN, NUDC, NUDCD1, NUDCD2, NUDCD3, NUDT1, NUDT12, NUDT13, NUDT15, NUDT16, NUDT16L1, NUDT17, NUDT18, NUDT2, NUDT21, NUDT22,
NUDT3, NUDT4, NUDT4B, NUDT5, NUDT6, NUDT7, NUDT8, NUDT9, NUF2, NUFIP1, NUFIP2, NUMA1, NUP107, NUP133, NUP153, NUP155, NUP160, NUP188, NUP205, NUP210, NUP214, NUP35, NUP37, NUP42, NUP43,
NUP50, NUP54, NUP58, NUP62, NUP62CL, NUP85, NUP88, NUP98, NUS1, NUSAP1, NUTF2, NUTM1, NVL, NXF1, NXN, NXPE3, NXPH1, NXPH3, NXT1, NXT2, NYAP1, OAF, OARD1, OAS3, OAT,
OAZ1, OAZ2, OAZ3, OBI1, OBSCN-AS1, OBSL1, OCC1, OCEL1, OCIAD1, OCRL, ODAD1, ODAD3, ODAD4, ODC1, ODF2, ODR4, OFD1, OGA, OGDH, OGDHL, OGFOD1, OGFOD2, OGFOD3, OGFR, OGG1,
OGT, OIP5, OLA1, OLFM2, OMA1, OMG, ONECUT1, ONECUT2, OPA1, OPA3, OPHN1, OPLAH, OPN3, OPRK1, OPRL1, OPRM1, OPTN, OR4K15, ORAI1, ORAI2, ORAI3, ORC1, ORC2, ORC3, ORC4,
ORC5, ORMDL1, ORMDL2, ORMDL3, OS9, OSBP2, OSBPL10, OSBPL11, OSBPL2, OSBPL3, OSBPL7, OSBPL8, OSBPL9, OSCAR, OSCP1, OSER1, OSGEP, OSGEPL1, OSGIN2, OSM, OSMR, OSR1, OST4, OSTC, OSTF1,
OSTM1, OTOP2, OTUB1, OTUB2, OTUD1, OTUD3, OTUD4, OTUD5, OTUD6A, OTUD6B, OTUD7B, OTULIN, OTX1, OVCA2, OVGP1, OVOL2, OXA1L, OXGR1, OXLD1, OXNAD1, OXR1, OXSM, OXSR1, OXTR, P2RX4,
P2RX6, P3H1, P3H2, P3H4, P4HA1, P4HA2, P4HB, PA2G4, PAAF1, PAAT, PABIR1, PABIR2, PABIR3, PABPC1, PABPC1L, PABPC4, PABPN1, PACC1, PACRG, PACRGL, PACS1, PACS2, PACSIN1, PACSIN2, PADI2,
PAF1, PAFAH1B1, PAFAH1B2, PAFAH1B3, PAFAH2, PAG1, PAGR1, PAH, PAICS, PAIP1, PAIP2, PAK1, PAK1IP1, PAK2, PAK3, PAK4, PAK6, PALB2, PALD1, PALLD, PALM2AKAP2, PALM3, PALS1, PAM, PAM16,
PAN2, PAN3, PANK2, PANK3, PANK4, PANX1, PAOX, PAPOLA, PAPSS1, PAPSS2, PAQR3, PAQR4, PAQR6, PAQR8, PAQR9, PARD3, PARD6A, PARD6B, PARG, PARK7, PARL, PARN, PARP1, PARP10, PARP11,
PARP12, PARP14, PARP16, PARP2, PARP3, PARP4, PARP8, PARP9, PARPBP, PARS2, PARVA, PARVB, PASD1, PASK, PATJ, PATL1, PATZ1, PAX2, PAX5, PAX6, PAX9, PAXBP1, PAXIP1, PAXX, PBDC1,
PBK, PBRM1, PBX1, PBX2, PBX3, PBXIP1, PC, PCBD1, PCBD2, PCBP1, PCBP2, PCBP4, PCCA, PCCB, PCDH1, PCDH10, PCDH9, PCDHA8, PCDHB13, PCDHB16, PCDHB9, PCDHGA1, PCDHGB1, PCDHGB2, PCDHGB4,
PCDHGB7, PCED1A, PCED1B, PCF11, PCGF1, PCGF2, PCGF3, PCGF5, PCGF6, PCID2, PCIF1, PCK2, PCLAF, PCLO, PCM1, PCMT1, PCMTD2, PCNA, PCNP, PCNT, PCNX1, PCNX3, PCNX4, PCSK1, PCSK4,
PCSK6, PCSK7, PCTP, PCYOX1L, PCYT1A, PCYT2, PDAP1, PDCD10, PDCD11, PDCD2, PDCD2L, PDCD5, PDCD6, PDCD6IP, PDCD7, PDCL3, PDE11A, PDE12, PDE1B, PDE2A, PDE3B, PDE4A, PDE4C, PDE4D, PDE5A,
PDE6B, PDE6D, PDE7A, PDE8A, PDE9A, PDF, PDGFA, PDGFB, PDGFC, PDGFRB, PDHA1, PDHB, PDHX, PDIA3, PDIA4, PDIA5, PDIA6, PDIK1L, PDK1, PDK2, PDK3, PDLIM1, PDLIM2, PDLIM5, PDLIM7,
PDP1, PDP2, PDPK1, PDPR, PDRG1, PDS5A, PDS5B, PDSS1, PDSS2, PDX1, PDXDC1, PDXK, PDZD11, PDZD7, PDZD8, PDZD9, PEA15, PEAK1, PEAK3, PEBP1, PEBP4, PECR, PEDS1, PEDS1-UBE2V1, PEF1,
PEG3, PELI1, PELI2, PELP1, PEMT, PEPD, PER1, PER2, PER3, PERP, PES1, PET100, PET117, PEX1, PEX10, PEX11A, PEX11G, PEX12, PEX13, PEX14, PEX16, PEX19, PEX2, PEX26, PEX3,
PEX39, PEX5, PEX5L, PEX6, PEX7, PFAS, PFDN2, PFDN4, PFDN5, PFDN6, PFKFB2, PFKFB4, PFKL, PFKM, PFKP, PFN1, PFN2, PFN4, PGAM1, PGAM5, PGAP1, PGAP2, PGAP3, PGAP4, PGAP6,
PGBD1, PGBD2, PGBD3, PGBD4, PGBD5, PGCKA1, PGD, PGGT1B, PGK1, PGK2, PGLS, PGM2, PGM2L1, PGM3, PGP, PGPEP1L, PGRMC1, PGRMC2, PGS1, PHACTR2, PHACTR4, PHAF1, PHAX, PHB1, PHB2,
PHC1, PHC2, PHC3, PHETA1, PHF1, PHF10, PHF11, PHF12, PHF13, PHF14, PHF19, PHF2, PHF20L1, PHF21A, PHF23, PHF3, PHF5A, PHF6, PHF7, PHF8, PHIP, PHKA2, PHKB, PHKG2, PHLDA1,
PHLDA3, PHLDB1, PHLDB2, PHLDB3, PHLPP1, PHLPP2, PHOSPHO2, PHPT1, PHRF1, PHTF1, PHTF2, PHYH, PHYKPL, PI16, PI4K2A, PI4K2B, PI4KA, PI4KB, PIANP, PIAS1, PIAS2, PIAS3, PIAS4, PIBF1, PICALM,
PICK1, PID1, PIDD1, PIERCE1, PIERCE2, PIEZO1, PIEZO2, PIGA, PIGB, PIGBOS1, PIGC, PIGF, PIGG, PIGH, PIGK, PIGL, PIGM, PIGN, PIGO, PIGP, PIGQ, PIGS, PIGT, PIGU, PIGV,
PIGW, PIGX, PIGZ, PIH1D1, PIH1D2, PIK3C2A, PIK3C2B, PIK3C3, PIK3CA, PIK3CB, PIK3CD, PIK3IP1, PIK3R1, PIK3R2, PIK3R3, PIK3R4, PIKFYVE, PIM1, PIM2, PIM3, PIMREG, PIN1, PIN4, PINK1, PINX1,
PIP4K2A, PIP4K2B, PIP4K2C, PIP4P1, PIP4P2, PIP5K1B, PIPOX, PISD, PITHD1, PITPNA, PITPNB, PITPNC1, PITPNM1, PITRM1, PITX1, PIWIL2, PIWIL4, PJA1, PJA2, PJVK, PKD1, PKD1L2, PKD2, PKDCC, PKHD1L1,
PKIA, PKIB, PKIG, PKM, PKMYT1, PKN2, PKP2, PKP3, PKP4, PLA2G12A, PLA2G15, PLA2G4B, PLA2G4C, PLA2G6, PLA2G7, PLAA, PLAC8, PLAG1, PLAT, PLAU, PLB1, PLBD2, PLCB1, PLCB4, PLCD1,
PLCG1, PLCG2, PLCH1, PLCL1, PLCXD1, PLCXD2, PLCXD3, PLD1, PLD2, PLD3, PLD5, PLD6, PLEC, PLEKHA1, PLEKHA2, PLEKHA3, PLEKHA5, PLEKHA8, PLEKHB1, PLEKHB2, PLEKHF1, PLEKHF2, PLEKHG1, PLEKHG2, PLEKHG3,
PLEKHG5, PLEKHH1, PLEKHH2, PLEKHJ1, PLEKHM1, PLEKHM2, PLEKHM3, PLEKHN1, PLEKHO1, PLEKHO2, PLG, PLGRKT, PLIN2, PLIN5, PLK1, PLK3, PLK4, PLLP, PLOD1, PLOD2, PLOD3, PLPBP, PLPP1, PLPP3, PLPP4,
PLPP5, PLPP6, PLPP7, PLPPR2, PLRG1, PLS1, PLSCR1, PLSCR3, PLTP, PLXDC1, PLXNA2, PLXNA3, PLXNA4, PLXNB1, PLXNB3, PLXNC1, PLXND1, PMEL, PMEPA1, PMFBP1, PML, PMM1, PMM2, PMP22, PMPCA,
PMPCB, PMS1, PMS2, PMVK, PNISR, PNKD, PNKP, PNMA1, PNMA2, PNMT, PNN, PNO1, PNPLA2, PNPLA3, PNPLA4, PNPLA6, PNPLA7, PNPLA8, PNPO, PNPT1, PNRC1, PNRC2, POC1A, POC1B, POC5,
PODXL2, POFUT2, POFUT3, POGK, POGLUT1, POGLUT2, POGLUT3, POGZ, POLA1, POLA2, POLB, POLD1, POLD2, POLD3, POLD4, POLDIP2, POLDIP3, POLE, POLE2, POLE3, POLE4, POLG, POLG2, POLH, POLI,
POLK, POLL, POLM, POLN, POLQ, POLR1A, POLR1B, POLR1C, POLR1D, POLR1E, POLR1F, POLR1G, POLR1H, POLR2A, POLR2B, POLR2C, POLR2D, POLR2E, POLR2F, POLR2G, POLR2H, POLR2I, POLR2J, POLR2J2, POLR2J3,
POLR2K, POLR2L, POLR2M, POLR3A, POLR3B, POLR3C, POLR3D, POLR3E, POLR3F, POLR3G, POLR3GL, POLR3H, POLR3K, POLRMT, POM121, POM121C, POMGNT1, POMGNT2, POMP, POMT1, POMT2, POMZP3, PON3, POP1, POP4,
POP5, POP7, POPDC3, POR, PORCN, POT1, POTEF, POU2AF3, POU2F1, POU2F2, POU3F1, POU3F2, POU4F1, POU6F1, PPA1, PPA2, PPAN, PPARA, PPARD, PPARG, PPARGC1A, PPAT, PPCDC, PPCS, PPEF1,
PPFIA3, PPFIBP1, PPFIBP2, PPHLN1, PPIA, PPIB, PPID, PPIE, PPIF, PPIG, PPIH, PPIL2, PPIL3, PPIL4, PPIL6, PPIP5K2, PPL, PPM1A, PPM1B, PPM1D, PPM1G, PPM1H, PPM1J, PPM1K, PPM1M,
PPM1N, PPME1, PPP1CA, PPP1CB, PPP1CC, PPP1R10, PPP1R11, PPP1R12A, PPP1R12B, PPP1R12C, PPP1R13L, PPP1R14B, PPP1R15A, PPP1R15B, PPP1R16A, PPP1R2, PPP1R21, PPP1R26, PPP1R35, PPP1R37, PPP1R3B, PPP1R3C, PPP1R3D, PPP1R3E, PPP1R42,
PPP1R7, PPP1R8, PPP1R9A, PPP1R9B, PPP2CA, PPP2CB, PPP2R1A, PPP2R1B, PPP2R2A, PPP2R2D, PPP2R3B, PPP2R3C, PPP2R5A, PPP2R5B, PPP2R5E, PPP3CA, PPP3CB, PPP3CC, PPP3R1, PPP4C, PPP4R1, PPP4R2, PPP4R3A, PPP4R3B, PPP5C,
PPP5D1P, PPP6C, PPP6R1, PPP6R2, PPRC1, PPT1, PPT2, PPTC7, PPWD1, PQBP1, PRADC1, PRAG1, PRAME, PRAP1, PRC1, PRCC, PRCD, PRCP, PRDM1, PRDM10, PRDM11, PRDM15, PRDM16, PRDM2, PRDM4,
PRDM8, PRDX1, PRDX2, PRDX3, PRDX4, PRDX5, PRDX6, PREB, PRELID1, PRELID2, PRELID3A, PREP, PREPL, PREX1, PRH1, PRICKLE1, PRICKLE2, PRICKLE3, PRICKLE4, PRIM1, PRIM2, PRIMA1, PRIMPOL, PRKAA1, PRKAA2,
PRKAB1, PRKAB2, PRKACA, PRKACB, PRKAG1, PRKAG2, PRKAR1A, PRKAR1B, PRKAR2A, PRKAR2B, PRKCA, PRKCD, PRKCE, PRKCG, PRKCH, PRKCI, PRKCQ, PRKCSH, PRKCZ, PRKD1, PRKD2, PRKD3, PRKDC, PRKG2, PRKN,
PRKRA, PRKRIP1, PRKX, PRLHR, PRLR, PRMT1, PRMT2IP, PRMT3, PRMT5, PRMT6, PRMT7, PRMT9, PRNP, PROCA1, PROCR, PROKR1, PROM1, PRORP, PROS1, PROSER1, PROSER2, PROSER3, PROX1, PROZ, PRP4K,
PRPF18, PRPF19, PRPF3, PRPF31, PRPF38A, PRPF38B, PRPF39, PRPF4, PRPF40A, PRPF40B, PRPF6, PRPF8, PRPH, PRPS1L1, PRPSAP1, PRPSAP2, PRR11, PRR13, PRR14, PRR14L, PRR15, PRR16, PRR29, PRR3, PRR4,
PRR5, PRR5-ARHGAP8, PRR7, PRRC2A, PRRC2C, PRRG2, PRRT1, PRRT1B, PRSS12, PRSS22, PRSS27, PRSS35, PRTG, PRUNE1, PRUNE2, PRXL2A, PRXL2B, PSAP, PSAT1, PSCA, PSD, PSD3, PSD4, PSEN1, PSENEN,
PSIP1, PSKH1, PSMA1, PSMA2, PSMA3, PSMA4, PSMA5, PSMA6, PSMA7, PSMB1, PSMB10, PSMB3, PSMB4, PSMB5, PSMB6, PSMB7, PSMB9, PSMC1, PSMC2, PSMC3, PSMC3IP, PSMC4, PSMC5, PSMC6, PSMD1,
PSMD10, PSMD11, PSMD12, PSMD13, PSMD14, PSMD2, PSMD3, PSMD4, PSMD5, PSMD6, PSMD7, PSMD8, PSMD9, PSME2, PSME3, PSME3IP1, PSME4, PSMF1, PSMG1, PSMG2, PSMG3, PSMG4, PSORS1C1, PSPH, PSRC1,
PSTK, PSTPIP1, PTAR1, PTBP1, PTBP2, PTBP3, PTCD1, PTCD2, PTCD3, PTCH2, PTDSS1, PTDSS2, PTEN, PTER, PTGER1, PTGES2, PTGES3, PTGES3L, PTGFRN, PTGR2, PTGR3, PTH2, PTK2, PTK2B, PTK6,
PTK7, PTMA, PTMS, PTOV1, PTP4A1, PTP4A2, PTPA, PTPDC1, PTPMT1, PTPN1, PTPN11, PTPN12, PTPN18, PTPN21, PTPN23, PTPN6, PTPN7, PTPRA, PTPRB, PTPRD, PTPRE, PTPRG, PTPRK, PTPRM, PTPRN,
PTPRO, PTPRS, PTPRU, PTRH1, PTRH2, PTRHD1, PTS, PTTG1, PTTG1IP, PUDP, PUF60, PUM1, PUM2, PUM3, PURA, PURB, PURG, PUS1, PUS10, PUS3, PUS7, PUSL1, PWP1, PWP2, PWWP2A,
PWWP2B, PWWP3A, PXDC1, PXK, PXMP2, PXMP4, PXN, PXT1, PXYLP1, PYCARD, PYCR1, PYCR2, PYCR3, PYDC1, PYGL, PYGO1, PYGO2, PYM1, PYROXD1, PYROXD2, PYURF, QARS1, QDPR, QKI, QNG1,
QPCTL, QPRT, QRICH1, QRSL1, QSER1, QSOX1, QSOX2, QTGAL, QTMAN, QTRT1, QTRT2, R3HCC1, R3HCC1L, R3HDM1, R3HDM2, R3HDM4, RAB10, RAB11A, RAB11B, RAB11FIP1, RAB11FIP2, RAB11FIP3, RAB11FIP5, RAB12, RAB13,
RAB14, RAB17, RAB18, RAB19, RAB1A, RAB1B, RAB20, RAB21, RAB22A, RAB23, RAB24, RAB26, RAB27A, RAB27B, RAB28, RAB29, RAB2A, RAB2B, RAB30, RAB32, RAB33B, RAB35, RAB36, RAB37, RAB3C,
RAB3D, RAB3GAP2, RAB3IL1, RAB3IP, RAB40C, RAB4A, RAB4B, RAB5A, RAB5B, RAB5C, RAB5IF, RAB6A, RAB7A, RAB8A, RAB8B, RAB9A, RABAC1, RABEP1, RABEP2, RABEPK, RABGAP1, RABGAP1L, RABGEF1, RABGGTA, RABGGTB,
RABIF, RABL2A, RABL2B, RABL3, RABL6, RAC1, RACGAP1, RACK1, RAD1, RAD17, RAD18, RAD21, RAD21L1, RAD23A, RAD23B, RAD50, RAD51, RAD51AP1, RAD51AP2, RAD51B, RAD51C, RAD51D, RAD52, RAD54B, RAD54L,
RAD9A, RAD9B, RADIL, RADX, RAE1, RAF1, RAG1, RAG2, RAI1, RAI14, RALA, RALB, RALBP1, RALGAPA1, RALGAPA2, RALGAPB, RALGDS, RALGPS1, RALGPS2, RALY, RAMAC, RAMP1, RAN, RANBP1, RANBP10,
RANBP2, RANBP3, RANBP6, RANBP9, RANGAP1, RANGRF, RAP1A, RAP1B, RAP1GAP, RAP1GDS1, RAP2A, RAP2B, RAP2C, RAPGEF1, RAPGEF3, RAPGEF6, RAPGEFL1, RAPH1, RARA, RARG, RARS1, RARS2, RASA1, RASA2, RASA4,
RASAL1, RASAL2, RASD1, RASGEF1A, RASGEF1C, RASGRF1, RASGRP1, RASGRP2, RASIP1, RASL10B, RASL11A, RASSF1, RASSF3, RASSF4, RASSF6, RASSF7, RASSF8, RB1, RB1CC1, RBAK, RBAK-RBAKDN, RBBP4, RBBP5, RBBP6, RBBP7,
RBBP8, RBBP9, RBCK1, RBFA, RBFOX2, RBIS, RBKS, RBL1, RBL2, RBM10, RBM11, RBM12, RBM12B, RBM15, RBM15B, RBM17, RBM18, RBM19, RBM22, RBM23, RBM25, RBM26, RBM27, RBM28, RBM3,
RBM34, RBM38, RBM4, RBM42, RBM45, RBM47, RBM48, RBM4B, RBM6, RBM7, RBM8A, RBMS1, RBMX, RBMX2, RBMXL1, RBP1, RBP4, RBPJ, RBPJL, RBSN, RBX1, RC3H1, RC3H2, RCAN1, RCAN3,
RCBTB1, RCBTB2, RCC1, RCC1L, RCC2, RCCD1, RCE1, RCHY1, RCL1, RCN1, RCN2, RCOR1, RCOR3, RDH10, RDH11, RDH13, RDH14, RECQL, RECQL4, RECQL5, REEP3, REEP5, REEP6, REL, RELA,
RELB, RELL1, RELL2, REN, REP15, REPIN1, REPS1, REPS2, RER1, RERE, RERG, RESF1, RESP18, REST, RETREG2, RETREG3, RETSAT, REV1, REV3L, REX1BD, REXO1, REXO4, REXO5, RFC1, RFC2,
RFC3, RFC4, RFC5, RFESD, RFFL, RFK, RFLNA, RFNG, RFPL2, RFT1, RFTN1, RFWD3, RFX1, RFX2, RFX3, RFX5, RFXANK, RGL1, RGL2, RGL3, RGMB, RGN, RGP1, RGS10, RGS11,
RGS12, RGS14, RGS16, RGS17, RGS19, RGS2, RGS20, RGS3, RGS5, RGS9, RGS9BP, RHBDD1, RHBDD2, RHBDF1, RHBG, RHCE, RHCG, RHEB, RHEBL1, RHNO1, RHOA, RHOBTB1, RHOBTB2, RHOBTB3, RHOC,
RHOD, RHOF, RHOG, RHOH, RHOJ, RHOQ, RHOT1, RHOT2, RHOU, RIBC1, RIC8A, RIC8B, RICTOR, RIDA, RIF1, RIGI, RIIAD1, RILP, RILPL1, RILPL2, RIMKLA, RIMKLB, RIMOC1, RIMS3, RIN1,
RING1, RINL, RINT1, RIOK1, RIOK2, RIOK3, RIOX1, RIOX2, RIPK1, RIPK2, RIPK4, RIPOR1, RIT1, RITA1, RLF, RLIG1, RLIM, RMC1, RMDN1, RMDN3, RMI1, RMI2, RMND1, RMND5A, RMND5B,
RMP64, RNASE4, RNASEH1, RNASEH2A, RNASEH2B, RNASEH2C, RNASEK, RNASEK-C17orf49, RNASET2, RND1, RND3, RNF10, RNF103, RNF11, RNF111, RNF113A, RNF115, RNF121, RNF123, RNF126, RNF13, RNF130, RNF138, RNF139, RNF14,
RNF141, RNF144B, RNF145, RNF146, RNF149, RNF150, RNF166, RNF167, RNF168, RNF169, RNF170, RNF181, RNF185, RNF187, RNF19A, RNF19B, RNF2, RNF20, RNF207, RNF208, RNF213, RNF214, RNF215, RNF216, RNF217,
RNF220, RNF222, RNF24, RNF25, RNF31, RNF34, RNF38, RNF4, RNF40, RNF41, RNF43, RNF44, RNF5, RNF6, RNF7, RNF8, RNFT2, RNGTT, RNH1, RNLS, RNMT, RNPEP, RNPEPL1, RNPS1, RO60,
ROBO2, ROBO3, ROBO4, ROCK1, ROCK2, ROGDI, ROM1, ROMO1, ROR1, RORA, RORB, RORC, RP2, RP9, RPA1, RPA2, RPA3, RPAIN, RPAP1, RPAP2, RPAP3, RPE, RPF1, RPF2, RPGR,
RPGRIP1, RPGRIP1L, RPH3A, RPH3AL, RPIA, RPL10, RPL10A, RPL11, RPL12, RPL13, RPL13A, RPL14, RPL15, RPL17, RPL17-C18orf32, RPL18, RPL18A, RPL19, RPL21, RPL22, RPL22L1, RPL23, RPL23A, RPL24, RPL26,
RPL26L1, RPL27, RPL27A, RPL28, RPL29, RPL3, RPL30, RPL31, RPL32, RPL34, RPL35, RPL35A, RPL36, RPL36A, RPL36A-HNRNPH2, RPL36AL, RPL37, RPL37A, RPL38, RPL39, RPL39L, RPL4, RPL41, RPL5, RPL6,
RPL7, RPL7A, RPL7L1, RPL8, RPL9, RPLP0, RPLP1, RPLP2, RPN2, RPP14, RPP21, RPP25L, RPP30, RPP38, RPP40, RPRD1A, RPRD1B, RPRD2, RPS10, RPS10-NUDT3, RPS11, RPS12, RPS13, RPS14, RPS15,
RPS15A, RPS16, RPS17, RPS18, RPS19, RPS19BP1, RPS2, RPS20, RPS21, RPS23, RPS24, RPS25, RPS26, RPS27, RPS27A, RPS27L, RPS28, RPS29, RPS3, RPS3A, RPS4X, RPS4Y1, RPS5, RPS6, RPS6KA1,
RPS6KA3, RPS6KA4, RPS6KA5, RPS6KB2, RPS6KC1, RPS6KL1, RPS7, RPS8, RPS9, RPSA, RPTOR, RPUSD1, RPUSD3, RPUSD4, RRAGA, RRAGB, RRAGC, RRAS, RRBP1, RREB1, RRM1, RRM2, RRM2B, RRN3, RRP1,
RRP12, RRP15, RRP1B, RRP36, RRP7A, RRP8, RRP9, RRS1, RS1, RSAD1, RSAD2, RSBN1, RSBN1L, RSF1, RSL1D1, RSL24D1, RSPH1, RSPH14, RSPH3, RSPRY1, RSRC1, RSRC2, RSRP1, RSU1, RTBDN,
RTCA, RTEL1, RTEL1-TNFRSF6B, RTF2, RTKN, RTKN2, RTL10, RTL8C, RTN1, RTN4, RTN4IP1, RTN4RL2, RTRAF, RTTN, RUBCN, RUFY1, RUFY2, RUFY3, RUFY4, RUMY1, RUMY2, RUMY4, RUNDC1, RUNDC3A, RUNDC3B,
RUNX1, RUSC1, RUSC2, RUSF1, RUVBL1, RUVBL2, RWDD1, RWDD2A, RWDD2B, RWDD3, RWDD4, RXFP3, RXFP4, RXRB, RXYLT1, RYBP, RYK, RYR2, S100A10, S100A11, S100A2, S100A5, S100A6, S100A9, S100P,
S100PBP, S1PR1, S1PR2, SAAL1, SAC3D1, SACK1D, SACK1G, SACK1H, SACM1L, SACS, SAE1, SAFB, SAFB2, SAGE1, SALL2, SAMD11, SAMD12, SAMD13, SAMD15, SAMD3, SAMD4B, SAMD8, SAMD9, SAMM50, SAMTOR,
SANBR, SAP130, SAP18, SAP25, SAP30, SAP30BP, SAP30L, SAPCD2, SAR1A, SAR1B, SARAF, SARDH, SARNP, SARS1, SARS2, SART1, SART3, SASS6, SAT1, SAT2, SATB2, SAV1, SAXO1, SAXO2, SAXO5,
SAXO6, SAYSD1, SBDS, SBF2, SBK1, SBNO1, SBNO2, SCAF1, SCAF11, SCAF4, SCAF8, SCAI, SCAMP1, SCAMP2, SCAMP3, SCAMP4, SCAMP5, SCAND1, SCAND3, SCAP, SCAPER, SCARB1, SCARB2, SCARF2, SCD,
SCFD1, SCFD2, SCG2, SCG3, SCGN, SCLT1, SCLY, SCML1, SCML2, SCN1B, SCN2A, SCN3B, SCN8A, SCN9A, SCNM1, SCNN1A, SCNN1D, SCO1, SCO2, SCOC, SCP2, SCRIB, SCRN1, SCRN2, SCRN3,
SCRT1, SCUBE1, SCYL2, SCYL3, SDAD1, SDC1, SDC2, SDCBP, SDCCAG8, SDE2, SDF2, SDF2L1, SDF4, SDHAF1, SDHAF2, SDHAF3, SDHAF4, SDHB, SDHC, SDHD, SDK1, SDR39U1, SDR42E1, SDSL, SEC11A,
SEC11C, SEC13, SEC14L1, SEC14L5, SEC16A, SEC16B, SEC22A, SEC22B, SEC22C, SEC23A, SEC23B, SEC23IP, SEC24A, SEC24B, SEC24C, SEC24D, SEC31A, SEC31B, SEC61A1, SEC61A2, SEC61B, SEC61G, SEC63, SECISBP2, SECISBP2L,
SEH1L, SEL1L, SEL1L2, SELENBP1, SELENOH, SELENOI, SELENOK, SELENON, SELENOO, SELENOS, SELENOT, SELENOW, SELL, SEM1, SEMA3B, SEMA3C, SEMA3D, SEMA4B, SEMA4C, SEMA4F, SEMA4G, SEMA6A, SEMA6B, SEMA6C, SEMA7A,
SENP1, SENP2, SENP3, SENP5, SENP6, SENP7, SENP8, SEPHS1, SEPSECS, SEPTIN1, SEPTIN10, SEPTIN11, SEPTIN2, SEPTIN5, SEPTIN7, SEPTIN8, SEPTIN9, SERBP1, SERGEF, SERHL2, SERINC1, SERINC3, SERINC4, SERINC5, SERP1,
SERPINA1, SERPINA11, SERPINA5, SERPINB1, SERPINB5, SERPINB6, SERPINB8, SERPINB9, SERPINE2, SERPINH1, SERPINI1, SERTAD2, SERTAD3, SESN1, SESN2, SESN3, SESTD1, SETBP1, SETD1A, SETD1B, SETD2, SETD3, SETD4, SETD5, SETD6,
SETD9, SETDB1, SETDB2, SETX, SEZ6, SEZ6L2, SF1, SF3A1, SF3A2, SF3A3, SF3B1, SF3B2, SF3B3, SF3B4, SF3B5, SF3B6, SFI1, SFN, SFR1, SFRP1, SFRP4, SFSWAP, SFT2D1, SFT2D2, SFT2D3,
SFXN1, SFXN2, SFXN3, SFXN4, SFXN5, SGK1, SGK3, SGMS1, SGO1, SGO2, SGPL1, SGPP1, SGSH, SGSM1, SGSM2, SGSM3, SGTA, SGTB, SH2B1, SH2B2, SH2B3, SH2D2A, SH2D3C, SH2D4A, SH2D5,
SH2D6, SH2D7, SH3BGR, SH3BGRL, SH3BGRL2, SH3BGRL3, SH3BP1, SH3BP2, SH3BP5, SH3BP5L, SH3D19, SH3GL1, SH3GLB1, SH3PXD2A, SH3PXD2B, SH3RF2, SH3TC1, SH3YL1, SHANK2, SHARPIN, SHB, SHBG, SHC1, SHC2, SHC4,
SHCBP1, SHF, SHFL, SHH, SHISA5, SHKBP1, SHLD1, SHLD2, SHLD3, SHMT1, SHMT2, SHOC2, SHPK, SHQ1, SHROOM1, SHROOM3, SHTN1, SIAE, SIAH1, SIAH2, SIDT2, SIGLEC12, SIGLEC7, SIGMAR1, SIK2,
SIK3, SIKE1, SIL1, SIM1, SIM2, SIMC1, SIN3A, SIN3B, SINHCAF, SIPA1, SIPA1L1, SIPA1L3, SIRAL1, SIRAL2, SIRPA, SIRT1, SIRT2, SIRT3, SIRT4, SIRT6, SIRT7, SIVA1, SIX1, SIX2, SIX5,
SKA1, SKA3, SKAP2, SKI, SKIC2, SKIC3, SKIC8, SKIDA1, SKIL, SKP1, SKP2, SLAIN1, SLAIN2, SLBP, SLC10A3, SLC10A7, SLC11A2, SLC12A1, SLC12A2, SLC12A4, SLC12A5, SLC12A6, SLC12A9, SLC13A3, SLC13A5,
SLC15A4, SLC16A10, SLC16A3, SLC16A5, SLC16A6, SLC17A5, SLC17A7, SLC17A9, SLC18B1, SLC19A1, SLC19A2, SLC1A4, SLC1A5, SLC20A1, SLC20A2, SLC22A15, SLC22A17, SLC22A23, SLC22A3, SLC22A31, SLC22A8, SLC23A1, SLC23A2, SLC24A1, SLC25A1,
SLC25A10, SLC25A11, SLC25A12, SLC25A13, SLC25A14, SLC25A15, SLC25A16, SLC25A17, SLC25A19, SLC25A20, SLC25A22, SLC25A23, SLC25A24, SLC25A25, SLC25A26, SLC25A27, SLC25A28, SLC25A3, SLC25A30, SLC25A32, SLC25A33, SLC25A35, SLC25A36, SLC25A37, SLC25A38,
SLC25A39, SLC25A4, SLC25A40, SLC25A42, SLC25A43, SLC25A44, SLC25A45, SLC25A46, SLC25A47, SLC25A5, SLC25A51, SLC25A53, SLC26A10P, SLC26A11, SLC26A2, SLC26A6, SLC27A1, SLC27A2, SLC27A3, SLC27A4, SLC27A5, SLC27A6, SLC29A1, SLC29A2, SLC29A3,
SLC2A11, SLC2A13, SLC2A14, SLC2A4RG, SLC2A6, SLC2A8, SLC2A9, SLC30A1, SLC30A4, SLC30A5, SLC30A6, SLC30A7, SLC30A9, SLC31A1, SLC31A2, SLC33A1, SLC33A2, SLC34A2, SLC34A3, SLC35A1, SLC35A2, SLC35A3, SLC35A4, SLC35A5, SLC35B1

Transcription factor: GABPB1 (GA binding protein transcription factor subunit beta 1)
